tapasin
Homo sapiens, Harmonizome dataset GeneRIF Biological Term Annotations

Set type: biological term
Association: gene-biological term associations from literature-supported statements describing functions of genes
Measurement: association by literature curation

Genes (12):
B2M, CANX, ERAP1, HLA-A, HLA-B, HLA-G, PDIA3, PSMB8, TAP1, TAP2, TAPBP, TAPBPL
